Disease: Irido-corneal dysgenesis
Species: Homo sapiens
Database: DisGeNET, all sources
UMLS: C0266525
Class: Congenital Abnormality

Score 0.3 or more (2):
- FOXD3 (forkhead box D3)
- CPAMD8 (C3 and PZP like alpha-2-macroglobulin domain containing 8)

Score 0.1 to 0.3 (1):
- FOXC1 (forkhead box C1)

Score below 0.1, mostly text-mined (19):
PITX2, FOXE3, CYP1B1, COL4A1, PAX6, PITX3, PXDN, ARSD, BMP4, FGFR2, MAF, MSX2, PIK3CA, PIK3CB, PIK3CD, PIK3CG, SMO, NR2E1, BFSP2
